Organism: Homo sapiens
Source: Gene Ontology annotations
Aspect: biological process
Evidence codes: IBA biological aspect of ancestor; IDA direct assay; IEA electronic annotation; ISS sequence or structural similarity; TAS traceable author statement

Genes annotated directly (5):
- SLC5A3 (solute carrier family 5 member 3): involved in, TAS; IEA; ISS
- SLC2A13 (solute carrier family 2 member 13): involved in, IDA PMID:11500374; TAS; ISS (occurs in hippocampal neuron; occurs in brain); IBA; 1 more
- A0ABB0MV19: involved in, IEA
- SLC5A11 (solute carrier family 5 member 11): involved in, IDA PMID:19032932; TAS
- SLC5A1 (solute carrier family 5 member 1): involved in, ISS

GO term: myo-inositol transport
The directed movement of myo-inositol into, out of or within a cell, or between cells, by means of some agent such as a transporter or pore. Myo-inositol is 1,2,3,4,5/4,6-cyclohexanehexol, a growth factor for animals and microorganisms.
Identifier: GO:0015798
Synonyms: vitamin Bh transport
Parent terms: is a organic hydroxy compound transport
Child terms with annotated genes: myo-inositol import across plasma membrane (1)
